Cell type: Noradrenergic neurons
Species: Mus musculus
Database: PanglaoDB
Organ: Brain
Germ layer: Ectoderm

Canonical markers (8):
Dbh Ddc Slc18a2 Slc18a3 Slc39a11 Slc6a2 Slc9b2 Th
